Transcription factor: ZNF671 (zinc finger protein 671)
Species: Homo sapiens
Database: ChEA3 tissue library, endocrine glands
Content: genes co-expressed with the factor in samples of this tissue

Co-expressed genes (300):
TRIM21, RP11-193H5.7, TRPM1, AC005722.4, FUNDC2P2, NLRP2B, CFC1B, THA1P, IGLV3-15, CFC1, RP11-455B2.9, RP11-361M4.1, C2orf78, ADRA1D, MTHFD1P1, SPRN, RP11-546B8.1, PCDHGA3, MTCO1P15, DHRS4L1, TBC1D25, SPDYE12, PHF7, RASA4DP, PABPC1L2A,
HNRNPA1P26, OSR1, OR5BK1P, GABRG2, HOXC4, RPL36P18, LRRIQ3, TUBA4B, HMGB1P10, RASA4CP, RPL3P5, TMPRSS11BNL, MTND4P26, FRG1JP, PABPC1P11, ADORA2A, BCL2L12, ZDHHC19, SERBP1P5, NOS2P3, RPL7AP26, RASIP1, SPDYE15, FABP7, RPL7P8,
AC007318.5, AP000344.4, TBX18, SPDYE3, B3GNT6, CLCN3P1, CELA2B, PNOC, XKRX, SPDYE11, RPSAP11, SAYSD1, NLRP11, MZF1, POFUT3, TSPYL3, TSGA13, STOML2, VRTN, MTCO1P18, TK1, SNTG2, HSPD1P2, MTND1P15, HSD17B8,
STAMBP, CCNB3, SIRT5, E2F6, USP2, SIAH3, GUSBP5, MRPL11, RBM23, PCED1A, PZP2P, RPS10P2, RP11-174O3.1, CENPP, DLGAP3, TXK, RP11-1023L17.2, SLC13A3, TIMM10, ORC3, CSPG4P13, H3C9P, SS18L2, SDR42E2, AGAP14P,
C1QTNF4, RP11-500M8.7, VIPAS39, BTF3P2, MYL12AP1, PCDHGB8P, CEP15, SHLD1, ARGFXP2, BPI, PRXL2B, RFNG, LRWD1, STKLD1, SDSL, POLR3C, PCIF1, HDAC11, RP11-864N7.2, PTGER1, AC006011.4, FBXO31, AC073264.10, COL9A1, MTCO1P42,
CFAP107, FRG1HP, PNMA8B, ABCC2, ZNF764, UQCC4, HOXD8, TOR1A, FLYWCH2, MPC1, CHRM5, PSMB9, ARRB2, GOLGA7B, MINDY3, SEC63P1, CCDC60, MRPL2, MTG1, C6orf163, DNPH1, EIF3FP3, AC000089.3, CHID1, TTLL6,
SLC25A41, RPL7P32, HAUS4, AC009133.22, CHTF8P1, RP11-69M1.4, POC5, RPL7P50, MTND4P16, UFSP2, PDZD4, PTMAP5, GDF5-AS1, TTC12, TUSC2, POLR2H, MRPS18B, BARX2, DTX2, CIDECP1, GTF2IRD1P1, TREX2, WIPI2, RPL3P1, PLA2G4B,
MUC2, PSMC3IP, LSM10, UROS, NPR2, UBL4A, PPIAP29, RPH3AL, WDR70, FAM86EP, PIGY, SLC27A3, RANP6, SHC4, RPS16P9, VPS33A, NT5M, LILRA6, SMIM20, SPACA7, ZFP1, MED31, ZNF717, PHF21B, NFYB,
GIMAP7, NAA16, HSBP1L1, MRPL55, SHISA6, PGBD2, PJA1, PSMB10, CYP4F62P, TMEM52B, HINT2, NDUFAF5, LRRN2, FXYD6, WNT4, SMG1P7, MAPK1IP1L, FIBP, RP11-69L16.5, LILRA2, ARMCX7P, RPL7AP34, PPP6C, CMKLR1, MED10,
MRM3, KIAA1958, DGCR6L, EEF1A1P3, RP11-298I3.5, BOLL, BRCA2, MDH2, ELP5, ZNF641, RP11-347C12.1, HYAL1, STRA13, OAF, ERCC8, RP11-234B24.6, RP11-208P4.1, BCL3, HSD17B10, RBM38, ZNF277, ARPC1B, TBC1D20, APPBP2, RP11-974F13.5,
EIF4A1P10, B3GAT3, CTC-232H10.1, PDCD6, AGA, HRH4, PDE3A, TCHP, SCAMP2, RHOD, STPG4, UPK1B, NKAPD1, RP11-139K1.2, MTND1P11, SMUG1, ZFP37, SNRNP27, RP11-467H10.1, RP11-209M4.1, HTR7, SLC7A9, PAF1, SMYD2, TRIM68,
RPF1, PTMAP4, KLHL14, AOC1, AC074019.2, AC069154.4, BCAS2, ZNF200, RP11-545M17.3, RP11-439E19.6, RP11-136I14.3, HPGDS, SEPTIN7P5, CD52, LRRC19, H2BC12, RBMXL2, SIGLEC29P, CD200R1, KRTAP4-11, GLULP3, ZNF479, WBP1LP7, PRKAB2, RP11-193H5.8
